Organism: Homo sapiens
Source: Harmonizome dataset DisGeNET Gene-Disease Associations
Set type: disease
Association: gene-disease associations curated from genetic association studies
Measurement: genetic association by data aggregation from genome-wide association and other genetic association studies

Genes (18):
ACTA1, AMPH, BIN1, CCDC78, DES, DNM2, MTM1, MTMR12, MTMR14, MTMR2, MYH7, ORAI1, RYR1, SELENON, STIM1, TPM2, TPM3, VIM

Gene set: Congenital Structural Myopathy
Link: https://www.disgenet.org/browser/0/1/0/C0752282
